# ZNF764 (zinc finger protein 764)

Organism: Homo sapiens
Source: ChEA3, ARCHS4 co-expression library
Content: the 300 genes whose expression follows the factor's most closely across public RNA-seq samples

Co-expressed genes (300):
OR8U1 OR8U8 CYTL1 ADAMTSL2 ZNF625-ZNF20 SPDYE19P MTND4LP16 EXPH5 CCND3P2 TSLIG3C KRT18P57 ZNF554 FAM90A25P MTCO3P16 PRSS51 ZNF713 NMNAT1 MTND4P29 GTF2IRD2 ZNF70 C5AR2 CSRNP1 WHAMM ZNF785 MKRN9P
FAM221A ZBTB8B CTNNA1 ZBTB8A ZNF556 OR7D2 CLN3 IZUMO2 ZNF774 TCF23 ZNF157 AMD1P4 CA5A HCAR1 MORN3 RDH13 TMEM202 ZDHHC24 ZNF500 ZBTB3 ATP1A4 SPIRE2 STMND1 MTFMT ANO6
COQ4 LINC02210 KMT5C TMEM266 TRIM73 DAPK2 BCAS4 HRH4 P2RX5-TAX1BP3 PTCD1 PCDHGA6 RPAIN ITGB1 HIF1AP1 DAND5 AP1M1 FRG1HP ATG10 NPFFR1 MRPS17P1 SPN RHBG LYPD5 ZC3H12D CLIC4
CDC42BPB ACAP1 PSPN IL12RB1 DOCK1 GFOD2 DDX51 ZNF77 GNG12 ICOSLG ST3GAL2 SLCO5A1 BCL2L2 CCR4 GRIN3B NPTN LRRC36 ZNF850 PABIR3 VCL APP MTND3P16 KIR3DX1 TLCD2 TFAP4
IFT22 LY6G5B NICN1 TCEANC2 PROSER3 ANKS3 SEPTIN10 ZNF843 ZNF793 ZNF90P3 CATSPERG SPACA6 PRR19 TMEM105 FRMPD1 TRAPPC5 PCDHB1 OR51V1 PPP5D1P KLHDC4 FAM227A MOGAT3 ELOCP33 SCIMP RASGRP3
FTLP10 PLEKHD1 APBA3 VMAC HEMK1 OPA3 CHFR TRIM41 WDR90 IHO1 TSPAN10 TUBGCP2 TMC7 NFE2L1 TOGARAM2 ZNF844 ZNF674 SH2D3A PDE4C USHBP1 OLA1P2 PKP4 HDLBP RAD51D RHD
IGKV1D-22 SPMIP8 RPP14 OR7A15P SLC25A45 ZNF382 ZNF506 ZNF687 ZNF716 INGX MPI NCKAP1 PKD2L2 GCSAM ELMOD3 KIF6 CNR2 HERC2P5 FLT3LG IDO2 ZNF788P ADAM9 IPO7 PSMG4 HERC2P8
MYOF ADGRD2 KCTD19 QTRT1 MANSC1 MRI1 MTND4P30 HINFP ZIM3 KRT42P EGFL8 TM9SF3 PRDX6 TERB1 NUGGC OR56A1 RPS6KA5 EXD1 ZNF8 CHAF1B NIM1K PKD1L2 GEMIN6 CCNB3P1 IGHD1-1
IGHD1-14 IGHD1-20 IGHD1-26 IGHD1-7 IGHD1OR15-1A IGHD1OR15-1B IGHD2-21 IGHD4-11 IGHD4-17 IGHD4-23 IGHD4-4 IGHD4OR15-4A IGHD4OR15-4B IGHD5-12 IGHD5-18 IGHD5-24 IGHD5-5 IGHD5OR15-5A IGHD5OR15-5B IGHD6-13 IGHD6-19 IGHD6-25 IGHD6-6 IGHD7-27 IGHVIII-22-2
TRBD1 TRDD1 TRDD2 TRDD3 NMTRS-TGA3-1 RNF125 CLPP TRIM60P10Y ZNF101 CLTC ZNF747 DZANK1 TAS2R4 ASB18 RPL23AP10 VPS53 ELOCP4 ELOCP13 TSPY21P IGHD3OR15-3A IGHD3OR15-3B RBM22P2 ZNF665 SLC23A3 NLRP12
RPL7P61 KRTAP5-14P NEK5 PLA2G4C TPGS1 AP4S1 CCDC142 IGKV1-22 YWHAEP2 CSF2RA FAAP20 ZNF620 MTND3P3 TPM4 KTN1 SFXN2 OR4G2P FUT1 CCDC163 MSH5 ITGAV POLN TSPY16P IGHD2OR15-2A IGHD2OR15-2B
RILPL2 SH3D19 ANKRD16 SPAM1 RBM17P3 SWSAP1 CEACAM19 ITGB5 TEN1-CDK3 ITPRIPL1 MAP4 NFKBIB TPTE2P2 KRTAP9-6 RSPH10B2 MTO1 DRAXIN CDY8P GPR82 SPTBN1 METTL21A CA6 PTPN11 ZNF169 PTGES3L
